Gene list: PMC7801680-41598 2020 79740 MOESM9 ESM.xlsx-STAT3 Target Genes In N1-GOPC STAT3
Species: Homo sapiens
Database: Enrichr library Rummagene transcription factors
Study: PMC7801680
Set type: gene sets mined from supplementary tables of open-access papers
Resource: https://rummagene.com/

Genes (687):
PPP1R12A, GTF2H1, JKAMP, GRM7, VIP, AVL9, RBM18, EIF1B, UBFD1, TM9SF2, SUCLA2, PLD3, RNF11, NAP1L2, DNAJC5, STXBP5, ATRN, CBLN2, FAM131A, RAE1, TOMM22, MTX2, SRP54, PIK3R1, MAD2L1BP,
ATAD1, GHITM, UBE2T, CCT8, ATP6V1E1, NCKAP1, MAP9, ATP6V1G2, NDUFA12, ATXN7L3B, PDHB, LYRM1, C2CD5, CDC123, VPS35, ARF4, CDC37L1, SPIN1, PAK4, ARMCX5, FOXK2, NDFIP2, DCTN3, TSNAX, PI4KA,
CCT7, TSFM, TMX3, PGK1, CCDC6, COX5A, SERINC1, PAIP2, B4GALT5, RBCK1, GLCCI1, CXXC1, RPRD1A, DLAT, RNMT, VPS29, GET3, ERLEC1, EID2, GRSF1, TBC1D7, PSMC6, YARS1, NAPG, COPS2,
RNF6, GET1, MRPS18C, CHRM3, AP1M1, PIP4K2C, RNF41, SLC2A13, SLC25A32, SLC30A9, TUBB, USP33, HINT1, MTMR9, BCAS2, ATP6V1B2, PLEKHB2, PPP1R3F, IMMT, MAT2B, CAPRIN1, RAPGEF3, COPS8, SLC39A10, EXTL2,
TRAPPC13, TRIM37, TCERG1, SDR16C5, ISCU, SLC11A2, PDP1, TADA1, MTMR2, CISD2, KLHL7, LMO4, MEF2A, IMP3, RARS1, SCN2A, ECHDC1, GOT1, TUBA1B, SCAMP5, CNRIP1, YWHAH, MAST3, COPS3, ERP29,
NPTN, SUMO1, KPNA4, PGAP4, EPDR1, MRPS33, MORF4L2, KIFAP3, SYDE1, MDP1, TMX4, SLC25A12, MTA3, PSMD14, TTLL1, TRUB1, BECN1, PRDX5, SCG2, NEGR1, FH, DDX1, LANCL1, PID1, DCTN4,
ATP6V0D1, CHM, MDH1, IFT57, VPS41, ANKRD13C, PPP3CB, RAB6D, NDUFC2, PSMA5, UBE2V2, PSMB6, USP14, RAPGEF5, CAMSAP2, GNPDA2, RTN3, EPHA4, YTHDC2, SRP68, CDK17, SLC9A6, ORC4, BEND6, CHMP5,
PLXNC1, EID1, PNMA1, CYRIA, SLC25A46, NRAS, UBE2N, SC5D, COX7B, MKRN4P, PPIP5K2, RFX1, SLC25A40, TUBB3, RAD23B, RLIM, MEAF6, SKIC8, IARS2, DGKB, KGD4, STK32C, TERF2IP, BTBD10, TCF3,
CCNC, IARS1, CKAP5, EMC4, EEIG2, DSTN, BTRC, GLOD4, ARHGEF1, UBP1, DCTN2, ARAP1, SLC12A9, NARS1, DDX25, H2AZ1, LRRC47, UBE2K, UGCG, SERPINI1, PFKM, ENC1, DCK, SEL1L, RCAN2,
RASA1, RGS4, AAMP, HPRT1, AP2S1, BDP1, CREG2, METAP1, NAPB, PRKAR2B, MTDH, STAU2, ATP6AP1, GLO1, PEX11B, PSMD8, NKIRAS1, ENTPD4, FUNDC1, NDUFAF4, FAM20B, SEC61G, ISCA1, NHP2, TUBA4A,
TESPA1, AZIN1, SYT11, NDUFAF5, RAB5A, CSTF2T, SDHB, PHTF1, PREPL, NFU1, SCYL2, COPS5, PSMC2, NDEL1, SSBP1, AP1S2, TCEAL8, RPA3, PSMB7, RHOT1, SYNPR, RWDD2A, COXFA4, HMOX2, EEF1E1,
OXR1, VCPIP1, BTBD1, IDH3B, NECAP1, LSM11, DNAJB9, YWHAG, CAMK2D, SGTB, CLTC, LAMTOR3, PAFAH1B1, TPBG, PIM2, LGALSL, YPEL5, UBE3C, RFK, STX12, CDH13, UQCC4, SZRD1, EHBP1, SLC25A14,
RNPEPL1, CCNH, MCFD2, FOXJ3, HSPA13, HARS1, PRMT5, CYCS, GMPS, CFLAR, PTS, MRPL3, SPINT2, KIAA0513, SNX30, GLMN, KLC1, TMEM106B, SLC27A4, COX7C, WDR7, FAM216A, DYNLT3, LRP11, PGAM4,
EID2B, NAA20, HCCS, MTMR6, PPM1L, PPME1, GTF2B, RAB18, NDST3, TMEM130, RAN, PPP1R13L, PIGK, NGLY1, WDR47, ACTR1B, PARP2, TSN, ACSL3, ACTR3B, MSH2, CHP1, LETMD1, NRBF2, TOR1A,
CDK5, RPA2, MOB3A, GCC2, SMYD3, REEP5, STXBP1, TIMM17A, YEATS4, FARSB, TUBB4B, CACYBP, EXOC1, ALS2, CSNK2A1, RALB, DR1, DHX30, TMEM17, RAB6C, FAM3C, ABCE1, RTCB, UROD, TSPAN13,
PPIL1, SAE1, HLTF, EIF5A2, CEP57, GNG2, ZNF711, NDUFB6, UQCRH, ADAM23, MAD2L1, USP11, KRAS, YME1L1, TDP2, CADPS2, JAZF1, MDH2, EIF6, ENTPD6, NCEH1, APLP2, C2CD2L, ARL8B, DNAJB14,
POP7, TTBK2, TCEAL1, VDAC1, HACE1, DCAF6, RANBP6, ADSS2, CALM1, TRAPPC11, RTN4IP1, THOC7, UGP2, PSMD10, VSNL1, GPI, NDFIP1, B4GALT6, ARPC3, GNL1, SLC6A15, FAM220A, TOLLIP, DNAJC10, PTP4A1,
SNX3, NAA50, PRR14, IDH3A, FIBP, REPS2, BMPR2, SEH1L, XPR1, GNAI2, PGM2L1, SERINC3, STAMBPL1, TRUB2, PEF1, FBXO28, ATP6V1C1, PRPS1, LMBRD2, SNX10, CCT5, HOOK1, RAPGEF2, SYNJ1, ZNF25,
PSMG1, CLCN3, CDKN1B, AFG3L2, TMEM33, SNCA, CAB39, PDS5B, GNAI1, COX6C, UQCRHL, NAA30, GSK3B, B3GALNT1, DYNC1LI1, HSPH1, STAM, GSPT2, ADO, QPCT, MYCBP2, RAB3C, MCM4, ASH2L, PAK1,
PDCD10, ANKMY2, TSPAN5, ALDOA, GNL3, RSL24D1, YWHAQ, CHN1, SUB1, SLC35F3, NEDD8, COX14, SYT4, ARCN1, PGAM1, SLC12A5, LNX1, TMEM70, CLASP2, SOX13, MPC2, DYNC1I2, AKAP11, BLOC1S2, CSNK2A3,
PRPF6, ATL1, NECAB1, STYK1, EBAG9, SLC35A5, RTN1, LZTFL1, MRPL35, RBFOX2, CUL2, PDHX, PDE4D, ABRACL, KRT222, PPP2CA, NRCAM, NDUFAB1, CLCN4, VDAC2, PSMD3, NIT2, GAD1, MRPS35, SMIM12,
DCUN1D4, NCOA7, HSPA4L, MAP2K1, CRBN, SCAI, UBA3, OPA1, G3BP2, TSPYL6, MBTPS2, UBXN2B, AP5M1, RAB3GAP1, TRIM23, VTA1, MOCS2, SNX2, CCND2, HMGCLL1, CLASRP, MKRN1, OLFM3, RRAGA, PPIA,
UQCRC2, RAB22A, ATP6V1A, DNM1L, TMEM14A, ATF2, RPS6KC1, ITPR1, RAPH1, ZYG11B, MADD, LTN1, PRKAR1B, SOD1, SCAMP1, TMEM65, BLTP3B, VPS26B, GSKIP, SV2B, LRRC40, AMN1, TOMM20, SLC25A4, EPHA5,
UBQLN1, DNAJC19, AUH, ZFAND1, TM2D2, CAND1, XRCC6, ACOT7, RPAP3, COPS7A, CUL1, OLA1, RNGTT, HSPA8, TSPYL1, GOLT1B, WASL, GABARAPL3, EIF4A2, BTF3L4, EXOC8, AASDHPPT, DNAJC6, MBNL2, SKP1,
NME5, TOMM5, OAT, ATP6V1D, PIK3CB, MMADHC, TMEM135, SLU7, TRAPPC6B, PRKCE, BAG4, CIAO1, COPS4, MKKS, CCT6A, CAMK4, BABAM1, CCT4, NUDT21, THYN1, RAP1GDS1, TMEM161B, MRPS27, PAIP1, SLC27A1,
MAP4K3, ACTR3, ATP8A2, ACTR10, CHMP2B, MOB4, TMEM126B, PKM, HEATR5B, SSX2IP, DMXL2, NGRN, RABGAP1L, PRDX2, ACP1, TBC1D9, NDUFA5, MAPK1, IPO7, PANK1, RAB6A, UBE2D3, TTC33, PPP1R7, FEM1B,
ATP9A, CRYM, PREP, NME1, TBCC, PCNP, SLC25A3, DYNC2LI1, ARPC5L, MATR3, NLK, RTN4, UBE2NL, ZBTB11, SMIM13, FAM220BP, PITHD1, APOO, TYK2, GABARAPL1, MAGED1, CLSTN1, NDUFC2-KCTD14, RAB1A, IRGQ,
INSIG2, AP2M1, BCAP29, PLK2, PJA2, UBR1, NIF3L1, TSPYL4, AP3M2, ANKRD46, TBK1, TOPBP1
